restrictive dermopathy
Rattus norvegicus, Rat Genome Database disease ontology annotations

A skin disease characterized by thin, tightly adherent translucent skin with erosions at flexure sites, superficial vessels, typical facial dysmorphism, and generalized joint ankylosis. Prenatal signs may include intrauterine growth retardation, reduced fetal movements, polyhydramnios, and premature rupture of the membranes. Most infants die within the first week of life.

Identifier: DOID:0060762
Synonyms: fetal hypokinesia sequence due to restrictive dermopathy; hyperkeratosis-contracture syndrome; infantile restrictive dermopathy; lethal restrictive dermopathy; lethal tight skin contracture syndrome; tight skin contracture syndrome
Parent terms: is a Skin Abnormalities; is a Laminopathies; is a Contracture
Child terms with annotated genes: restrictive dermopathy 1 (2); restrictive dermopathy 2 (1)
Evidence codes: ISO sequence orthology; ISS sequence or structural similarity

Genes annotated directly (4):
- Fst (follistatin): ISS from MouseDO
- Lmna (lamin A/C): ISO from ClinVar PMID:10080180
- Slc27a4 (solute carrier family 27 member 4): ISS from MouseDO
- Zmpste24 (zinc metallopeptidase STE24): ISO from CTD; ISO from ClinVar PMID:16297189; ISO PMID:16297189
